MP:0003081 abnormal soleus morphology
Mus musculus, Enrichr library MGI Mammalian Phenotype 2017

Set type: genes associated with a phenotype

Genes (13):
Apobec2, Des, Flnc, Foxj3, Gas7, Itga7, Large1, Lmna, Mb, Myof, Ryr1, Ttn, Zfp106
